Organism: Bos taurus
Source: Gene Ontology annotations
Aspect: cellular component
Evidence codes: IEA electronic annotation

Genes annotated directly (2):
- MSH2 (mutS homolog 2): part of, IEA
- MSH3 (mutS homolog 3): part of, IEA

GO term: MutSbeta complex
A heterodimer involved in binding to and correcting insertion/deletion mutations. In human the complex consists of two subunits, MSH2 and MSH3.
Identifier: GO:0032302
Synonyms: MSH2/MSH3 complex
Parent terms: is a mismatch repair complex; is a nuclear protein-containing complex
